# PCSK9-LDLR complex

Organism: Rattus norvegicus
Source: Gene Ontology annotations
Aspect: cellular component
Evidence codes: IEA electronic annotation; ISO sequence orthology

A protein complex consisting of the serine protease PCSK9 (proprotein convertase subtilisin/kexin-9) and a low-density lipoprotein receptor (LDLR). Interaction typically occurs through the epidermal growth factor-like repeat A (EGF-A) domain of the LDLR, and complex formation promotes degradation of the LDLR through the endosome/lysosome pathway.

Genes annotated directly (2):
- Ldlr (low density lipoprotein receptor): part of, ISO
- Pcsk9 (proprotein convertase subtilisin/kexin type 9): part of, IEA; ISO

Identifier: GO:1990666
Synonyms: PCSK9.LDLR complex; PCSK9/LDL-R complex; PCSK9:low-density lipoprotein receptor complex
Parent terms: is a protein-containing complex
